DNA replication initiation
Arabidopsis thaliana, Gene Ontology annotations

The process in which DNA-dependent DNA replication is started; it begins when specific sequences, known as origins of replication, are recognized and bound by the origin recognition complex, followed by DNA unwinding.

Identifier: GO:0006270
Synonyms: DNA-dependent DNA replication initiation
Parent terms: is a DNA metabolic process; part of DNA-templated DNA replication
Child terms with annotated genes: cell cycle DNA replication initiation (4)
Aspect: biological process
Evidence codes: IBA biological aspect of ancestor; IEA electronic annotation; TAS traceable author statement

Genes annotated directly (3):
- MCM10 (minichromosome maintenance 10): acts upstream of or within, TAS PMID:17556508 | involved in, IEA
- PSF1 (partner of SLD five 1): acts upstream of or within, TAS PMID:17556508
- SLD5 (DNA replication protein-like protein): acts upstream of or within, TAS PMID:17556508

Genes annotated directly: involved in, IEA; IBA (5):
AT1G07270 CDC45 CDC6 MCM5 PRL

Genes annotated directly: involved in, IBA (10):
- EMB2813 (DNA primase, large subunit family)
- ORC3 (origin recognition complex subunit 3)
- ORC1B (origin of replication complex 1B)
- ORC1A (origin recognition complex 1)
- ORC4 (origin recognition complex subunit 4)
- POLA2 (DNA polymerase alpha 2)
- ORC5 (origin recognition complex protein 5)
- ORC2 (origin recognition complex second largest subunit 2)
- ORC6 (origin recognition complex protein 6)
- AT1G79150 (binding protein)

Genes annotated directly: involved in, IEA (4):
- MCM3 (Minichromosome maintenance (MCM2/3/5) family protein)
- MCM4 (Minichromosome maintenance (MCM2/3/5) family protein)
- MCM2 (minichromosome maintenance (MCM2/3/5) family protein)
- MCM6 (minichromosome maintenance (MCM2/3/5) family protein)

Further genes annotated to more specific terms (1):
ICU2
